cytoplasmic side of endoplasmic reticulum membrane
Rattus norvegicus, Gene Ontology annotations

The leaflet of the endoplasmic reticulum membrane that faces the cytoplasm, including any protein embedded in, attached to, or peripherally associated with it.

Identifier: GO:0098554
Parent terms: is a cytoplasmic side of membrane; part of endoplasmic reticulum membrane
Child terms with annotated genes: cytoplasmic side of rough endoplasmic reticulum membrane (34)
Aspect: cellular component
Evidence codes: IBA biological aspect of ancestor; IEA electronic annotation; ISO sequence orthology; ISS sequence or structural similarity

Genes annotated directly (9):
- Sppl2c (signal peptide peptidase like 2C): is active in, IBA | located in, ISO
- Alg13 (ALG13, UDP-N-acetylglucosaminyltransferase subunit): is active in, ISS; ISO
- Epm2a (EPM2A glucan phosphatase, laforin): located in, IEA; ISO
- Otulinl (OTU deubiquitinase with linear linkage specificity like): is active in, IBA | located in, ISS; IEA; ISO
- Epm2aip1 (EPM2A interacting protein 1): located in, IEA; ISO
- Alg14 (ALG14, UDP-N-acetylglucosaminyltransferase subunit): is active in, ISS; ISO
- Sppl2b (signal peptide peptidase-like 2B): is active in, IBA | located in, ISS; ISO
- Ptpn1 (protein tyrosine phosphatase, non-receptor type 1): located in, IEA; ISO
- Gdf1 (growth differentiation factor 1): is active in, IEA

Genes annotated directly: is active in, ISO (12):
- Cers2 (ceramide synthase 2)
- Alg5 (ALG5, dolichyl-phosphate beta-glucosyltransferase)
- Degs1 (delta(4)-desaturase, sphingolipid 1)
- Sptlc1 (serine palmitoyltransferase, long chain base subunit 1)
- Hmgcr (3-hydroxy-3-methylglutaryl-CoA reductase)
- Lss (lanosterol synthase)
- Vapa (VAMP associated protein A)
- Cers5 (ceramide synthase 5)
- Fdft1 (farnesyl diphosphate farnesyl transferase 1)
- Cers1 (ceramide synthase 1)
- Sptlc2 (serine palmitoyltransferase, long chain base subunit 2)
- Cers4 (ceramide synthase 4)

Genes annotated directly: is active in, IEA; ISO (4):
- Sptssa (serine palmitoyltransferase, small subunit A)
- Sqle (squalene epoxidase)
- Kdsr (3-ketodihydrosphingosine reductase)
- Alg2 (ALG2, alpha-1,3/1,6-mannosyltransferase)

Genes annotated directly: located in, ISO (4):
Hm13, Sppl3, Itpr3, Sppl2a

Further genes annotated to more specific terms (32):
Gnrh1, LOC100910017, LOC102550734, LOC120093557, Mgat2, Rpl10, Rpl11, Rpl23, Rpl27, Rpl29, Rpl31, Rpl31l12, Rpl31l15, Rpl31l2, Rpl31l7, Rpl31l9, Rpl32, Rpl35, Rpl6, Rps15, Rps16, Rps17, Rps18, Rps18l1, Rps20,
Rps23, Rps26, Rps28, Rps29, Rps3, Rpsa, Uba52
